Organism: Homo sapiens
Source: Enrichr library Rummagene kinases
Set type: gene sets mined from supplementary tables of open-access papers
Resource: https://rummagene.com/

Genes (16):
- CTNNBIP1 (catenin beta interacting protein 1)
- CLIC3 (CLIC family member 3)
- KRT15 (keratin 15)
- H2AZ2 (H2A.Z variant histone 2)
- CDC6 (cell division cycle 6)
- SPP1 (secreted phosphoprotein 1)
- AP1S2 (adaptor related protein complex 1 subunit sigma 2)
- PLP1 (proteolipid protein 1)
- S100A2 (S100 calcium binding protein A2)
- WNT5A (Wnt family member 5A)
- CKS2 (CDC28 protein kinase regulatory subunit 2)
- BCL2A1 (BCL2 related protein A1)
- EGFR (epidermal growth factor receptor)
- DSC3 (desmocollin 3)
- CXCL14 (C-X-C motif chemokine ligand 14)
- AHNAK (AHNAK nucleoprotein)

Set: PMC3712543-51894 Print DataSheet2.XLSX-Main-Timar 2010 Identified 17 Genes That Were Associated With Metastasis By Three Or Four CDK1 CDC28 Only Studies Of Melanoma CDK1
Study: PMC3712543
